Organism: Homo sapiens
Source: DisGeNET, all sources
Class: Congenital Abnormality

Score 0.3 or more (1):
GLI3

Score below 0.1, mostly text-mined (13):
EGF, EGFR, GCK, GLI1, HPD, IL6, PGAM2, TRG, TRGC1, CCN6, AGO2, VSX1, TARP

Disease: Greig cephalopolysyndactyly syndrome
UMLS: C0265306
